# microfilament motor activity

Organism: Mus musculus
Source: Gene Ontology annotations
Aspect: molecular function
Evidence codes: EXP inferred from experiment; IBA biological aspect of ancestor; IDA direct assay; IEA electronic annotation; IMP mutant phenotype; ISO sequence orthology; ISS sequence or structural similarity; TAS traceable author statement

A motor activity that generates movement along a microfilament, driven by ATP hydrolysis.

Genes annotated directly (20):
- Actc1 (actin, alpha, cardiac muscle 1): enables, IEA; ISO
- Myh10 (myosin, heavy polypeptide 10, non-muscle): contributes to, ISO | enables, ISO; IBA; IEA
- Myh14 (myosin, heavy polypeptide 14): contributes to, IEA; ISO | enables, IDA PMID:14594953; IDA PMID:15845534; IBA
- Myh3 (myosin, heavy polypeptide 3, skeletal muscle, embryonic): enables, IBA; IEA; ISO
- Myh6 (myosin, heavy polypeptide 6, cardiac muscle, alpha): enables, IMP PMID:15001446; IMP PMID:16983074; IBA; ISO; 1 more
- Myh7 (myosin, heavy polypeptide 7, cardiac muscle, beta): enables, IBA; ISO; IEA
- Myh8 (myosin, heavy polypeptide 8, skeletal muscle, perinatal): enables, IBA; IEA; ISO
- Myh9 (myosin, heavy polypeptide 9, non-muscle): contributes to, ISO | enables, ISO; ISS; IBA; IEA
- Myl6 (myosin, light polypeptide 6, alkali, smooth muscle and non-muscle): enables, ISS; IBA
- Myo10 (myosin X): enables, ISS
- Myo1b (myosin IB): enables, ISS; IBA; ISO; IEA
- Myo1c (myosin IC): enables, EXP PMID:19046570; IBA; ISO; IEA
- Myo1d (myosin ID): enables, ISS; IBA; ISO
- Myo3a (myosin IIIA): enables, IDA PMID:22264607; ISS; IBA; IEA; 1 more
- Myo3b (myosin IIIB): enables, IDA PMID:22264607; IBA; IEA
- Myo5a (myosin VA): enables, IDA PMID:11706052; IDA PMID:15007063; TAS; IBA; 2 more
- Myo7a (myosin VIIA): enables, IBA; ISO; IEA
- Myo9a (myosin IXa): enables, IEA; IBA
- Myo9b (myosin IXb): enables, IDA PMID:17314409; IEA; ISO; IBA
- Tnnt2 (troponin T2, cardiac): contributes to, ISO

Genes annotated directly: enables, IBA (20):
- Myh2 (myosin, heavy polypeptide 2, skeletal muscle, adult)
- Myo5b (myosin VB)
- Myo7b (myosin VIIB)
- Myo1a (myosin IA)
- Myo6 (myosin VI)
- Myh15 (myosin, heavy chain 15)
- Myo1f (myosin IF)
- Myh1 (myosin, heavy polypeptide 1, skeletal muscle, adult)
- Myo1g (myosin IG)
- Myh11 (myosin, heavy polypeptide 11, smooth muscle)
- Myo1e (myosin IE)
- Myh13 (myosin, heavy polypeptide 13, skeletal muscle)
- Myh7b (myosin, heavy chain 7B, cardiac muscle, beta)
- Myo5c (myosin VC)
- Myh4 (myosin, heavy polypeptide 4, skeletal muscle)
- Myl6b (myosin, light polypeptide 6B)
- Myo15a (myosin XVA)
- Myo1h (myosin 1H)
- Myo19 (myosin XIX)
- Myl1 (myosin, light polypeptide 1)

Identifier: GO:0000146
Synonyms: actin filament motor activity; actin-activated ATPase activity; actin-dependent ATPase activity; actin-filament motor activity
Parent terms: is a cytoskeletal motor activity; is a polypeptide conformation or assembly isomerase activity; is a ATP-dependent activity
Child terms with annotated genes: plus-end directed microfilament motor activity (3)
